Organism: Homo sapiens
Source: miEAA, GO Annotations indirect mature

microRNAs (19):
- hsa-miR-122-5p
- hsa-miR-1278
- hsa-miR-143-5p
- hsa-miR-186-3p
- hsa-miR-3135b
- hsa-miR-3194-3p
- hsa-miR-3652
- hsa-miR-3973
- hsa-miR-432-5p
- hsa-miR-4430
- hsa-miR-5004-3p
- hsa-miR-504-3p
- hsa-miR-548av-5p
- hsa-miR-548k
- hsa-miR-5691
- hsa-miR-5698
- hsa-miR-6499-3p
- hsa-miR-6805-3p
- hsa-miR-8054

microRNA set: alpha-1,3-mannosylglycoprotein 2-beta-N-acetylglucosaminyltransferase activity (GO:0003827)
